glycerol-3-phosphate dehydrogenase (quinone) activity (GO:0004368)
Mus musculus, miEAA, GO Annotations indirect mature

microRNAs (2):
mmu-miR-103-3p mmu-miR-124-3p
